SWAP70 (Homo sapiens): relations recorded in curated interaction databases

SWAP70 interacts with ACTB (BioGRID) [PMID 34079125]; ATG16L1 (BioGRID) [PMID 30196744]; ATP6V1B2 (BioGRID) [PMID 22863883]; AXL (IntAct/BioGRID) [PMID 35384245]; CANX (IntAct/BioGRID) [PMID 29568061]; CDH1 (BioGRID) [PMID 25468996]; CELSR3 (IntAct/BioGRID/HPRD) [PMID 12421765]; CFTR (IntAct) [PMID 36012204]; CORO1B (BioGRID) [PMID 22863883]; CRMP1 (BioGRID) [PMID 22863883]; CUL1 (BioGRID) [PMID 22863883]; DISC1 (IntAct) [PMID 31413325]; EGFR (IntAct/BioGRID) [PMID 35384245]; EZR (IntAct/BioGRID) [PMID 29568061]; FAF1 (BioGRID) [PMID 22863883]; FARSB (BioGRID) [PMID 22863883]; FGFR4 (IntAct/BioGRID) [PMID 35384245]; GANAB (BioGRID) [PMID 22863883]; GART (BioGRID) [PMID 22863883]; GBF1 (BioGRID) [PMID 31519766]; GSK3B (IntAct/BioGRID) [PMID 29568061]; HSP90B1 (IntAct/BioGRID) [PMID 30021884]; HSPA1A (BioGRID) [PMID 32687490]; HSPA1B (BioGRID) [PMID 32687490]; HSPA7 (BioGRID) [PMID 32687490].
SWAP70 interacts with HSPA8 (BioGRID) [PMID 32687490]; IGHG1 (HPRD) [PMID 10681448]; IMPDH2 (BioGRID) [PMID 34079125]; INTS13 (BioGRID) [PMID 22863883]; JMJD6 (BioGRID) [PMID 22863883]; MARCKS (BioGRID) [PMID 34079125]; NAA20 (BioGRID) [PMID 26344197]; NCL (BioGRID) [PMID 9642267]; NPM1 (BioGRID) [PMID 9642267]; OSBP (BioGRID) [PMID 22863883]; OTUD6B (BioGRID) [PMID 22863883]; PACSIN2 (BioGRID) [PMID 22863883, 33961781]; PAICS (BioGRID) [PMID 22863883]; PARP1 (BioGRID/HPRD) [PMID 9642267]; PDE4DIP (BioGRID) [PMID 33961781]; PHLPP1 (BioGRID) [PMID 33397691]; PLOD2 (BioGRID) [PMID 22863883]; PPP2R5C (BioGRID) [PMID 22863883]; PRKN (BioGRID) [PMID 35256949, 35509820]; PTK2 (BioGRID) [PMID 33961781, 34079125]; RAB11A (BioGRID) [PMID 37232246]; RAB25 (BioGRID) [PMID 37232246]; RAC1 (BioGRID) [PMID 31871319]; RAC2 (BioGRID) [PMID 31871319]; RAC3 (BioGRID) [PMID 31871319].
SWAP70 interacts with RANBP3 (BioGRID) [PMID 22863883]; RAPGEF4 (IntAct/BioGRID) [PMID 24722188, 32814053]; RARA (BioGRID) [PMID 9642267]; RMC1 (BioGRID) [PMID 22939629]; SARS1 (IntAct) [PMID 32814053]; SCLT1 (IntAct/BioGRID) [PMID 26638075]; SET (BioGRID) [PMID 22863883]; SLC16A1 (IntAct) [PMID 32814053]; STAU1 (BioGRID) [PMID 36232890]; STX7 (BioGRID) [PMID 34079125]; SUPT5H (BioGRID) [PMID 22863883]; TAX1BP1 (BioGRID) [PMID 33545068]; TMEM263 (BioGRID) [PMID 33961781]; TRIM67 (BioGRID) [PMID 36215168]; TTC5 (BioGRID) [PMID 35831314]; VASP (BioGRID) [PMID 34079125]; VIRMA (BioGRID) [PMID 29507755]; XRCC6 (BioGRID) [PMID 22863883]; ZBTB5 (IntAct/BioGRID) [PMID 25416956]; ZCCHC3 (BioGRID) [PMID 35831314]; ZRANB2 (BioGRID) [PMID 22863883].